# endodermal cell differentiation

Organism: Mus musculus
Source: Gene Ontology annotations
Aspect: biological process
Evidence codes: IBA biological aspect of ancestor; IDA direct assay; IEA electronic annotation; IMP mutant phenotype; ISO sequence orthology; ISS sequence or structural similarity

The process in which a relatively unspecialized cell acquires the specialized features of an endoderm cell, a cell of the inner of the three germ layers of the embryo.

Genes annotated directly (8):
- Brd3 (bromodomain containing 3): involved in, IMP PMID:32895492; IEA; ISO
- Col12a1 (collagen, type XII, alpha 1): involved in, IBA; IEA
- Ep300 (E1A binding protein p300): acts upstream of or within, ISO
- Gata6 (GATA binding protein 6): acts upstream of or within, IMP (occurs in embryo) PMID:9832509
- Hmga2 (high mobility group AT-hook 2): involved in, ISS; ISO
- Hsbp1 (heat shock factor binding protein 1): acts upstream of or within, IMP PMID:24380799
- Mixl1 (Mix paired-like homeobox): involved in, IDA PMID:19038793
- Setd2 (SET domain containing 2): involved in, IMP PMID:25242323

Genes annotated directly: involved in, IEA (12):
- Col11a1 (collagen, type XI, alpha 1)
- Col4a2 (collagen, type IV, alpha 2)
- Col6a1 (collagen, type VI, alpha 1)
- Col8a1 (collagen, type VIII, alpha 1)
- Lama3 (laminin, alpha 3)
- Lamb1 (laminin B1)
- Lamb3 (laminin, beta 3)
- Mmp14 (matrix metallopeptidase 14 (membrane-inserted))
- Mmp15 (matrix metallopeptidase 15)
- Mmp2 (matrix metallopeptidase 2)
- Mmp8 (matrix metallopeptidase 8)
- Mmp9 (matrix metallopeptidase 9)

Genes annotated directly: involved in, IEA; ISO (6):
Fn1 Inhba Itga5 Itgav Nodal Vtn

Further genes annotated to more specific terms (12):
Cdc73, Ctnnb1, Ctr9, Eomes, Hnf1b, Leo1, Nanog, Paf1, Pou5f1, Rtf1, Sox17, Sox2

Identifier: GO:0035987
Synonyms: endoderm cell differentiation
Parent terms: is a cell differentiation; part of endoderm formation
Child terms with annotated genes: endodermal cell fate commitment (13)
